Euchromatin
Homo sapiens, Harmonizome dataset COMPARTMENTS Curated Protein Localization Evidence Scores 2025

A dispersed and relatively uncompacted form of chromatin. (Gene Ontology, GO_0000791)

Link: http://amigo.geneontology.org/amigo/term/GO:0000791
Set type: cellular component
Association: protein-cellular component associations by integrating evidence from manual literature curation
Measurement: association by literature curation

Genes (47):
ZC3H8 H1-1 PELP1 RUVBL2 DNMT3A RBMX SIRT1 ESR1 KMT2E ICE1 ICE2 ELL H3-5 PADI2 H1-0 H2AB2 CBX3 UHRF1 H2AB1 H1-3 SKIC3 SKIC8 H1-2 H2AZ1 BCAS3
EXOSC3 TBP PSIP1 NR1H4 EXOSC4 EXOSC5 DAND5 JUN EXOSC10 ANKRD2 SETD5 CREB1 CTR9 TCF7L1 NSMF CTNNB1 AFF4 TCF23 H1-4 H1-5 ID2 MYOD1
